MX1 (MX dynamin like GTPase 1)
Homo sapiens, LncTarD

Negatively regulated targets (3):
- galectin-9: Head and neck squamous cell carcinoma, interact with protein, cell proliferation(-);cell metastasis(-); PMID 31907020
- CD274 (CD274 molecule): Head and neck squamous cell carcinoma, interact with protein, cell proliferation(-);cell metastasis(-); PMID 31907020
- KAT2A (lysine acetyltransferase 2A): Head and neck squamous cell carcinoma, interact with protein, cell proliferation(-);cell metastasis(-); PMID 31907020
